Organism: Homo sapiens
Source: MSigDB 2026.2.Hs, Human Phenotype Ontology

Members (16):
TSEN34, LRP12, BRAF, GIPC1, NGLY1, TAF1, TSEN2, RILPL1, ABCD3, NOTCH2NLC, PMP22, SEPSECS, TSEN15, NUTM2B-AS1, TSEN54, PLAA

Gene set: HP_IMPAIRED_OROPHARYNGEAL_SWALLOW_RESPONSE
Impaired oropharyngeal swallow response. Delay or absence of the swallow response, reflexes triggered by the contact the food bolus makes with the anterior faucial pillars. [PMID:27785002]
Exact source: HP:0031162
